# NONHSAG054710

Organism: Homo sapiens
Source: miEAA, NPInter precursor

microRNAs (3):
- hsa-mir-216b
- hsa-mir-320a
- hsa-mir-30c-1
